microRNA set: PRSS22
Species: Homo sapiens
Database: miEAA, miRTarBase mature

microRNAs (23):
hsa-let-7a-5p hsa-let-7b-5p hsa-let-7c-5p hsa-let-7d-5p hsa-let-7e-5p hsa-let-7f-5p hsa-let-7g-5p hsa-let-7i-5p hsa-miR-132-3p hsa-miR-1908-5p hsa-miR-2114-3p hsa-miR-3927-3p hsa-miR-4257 hsa-miR-4451 hsa-miR-4458 hsa-miR-4500 hsa-miR-4699-3p hsa-miR-625-5p hsa-miR-663a hsa-miR-6787-5p hsa-miR-6823-3p hsa-miR-6831-5p hsa-miR-98-5p
